# abnormality of muscle fibers

Organism: Homo sapiens
Source: Harmonizome dataset HPO Gene-Disease Associations
Set type: phenotype
Association: gene-phenotype associations by mapping disease genes to disease phenotypes
Measurement: association by data aggregation

Any abnormality of the skeletal muscle cell. Muscle fibers are subdivided into two types. Type I fibers are fatigue-resistant and rich in oxidative enzymes (they stain light with the myosin ATPase reaction), and type II fibers are fast-contracting, fatigue-prone, and rich in glycolytic enzymes (these fibers stain darkly). Normal muscle tissue has a random distribution of type I and type II fibers. (Human Phenotype Ontology, HP_0004303)

Genes (80):
- RAPSN (receptor associated protein of the synapse)
- MYH2 (myosin heavy chain 2)
- GLI3 (GLI family zinc finger 3)
- CFL2 (cofilin 2)
- ISCU (iron-sulfur cluster assembly enzyme)
- SDHA (succinate dehydrogenase complex flavoprotein subunit A)
- AIFM1 (apoptosis inducing factor mitochondria associated 1)
- COA5 (cytochrome c oxidase assembly factor 5)
- CHRNB1 (cholinergic receptor nicotinic beta 1 subunit)
- ITGA7 (integrin subunit alpha 7)
- DNAJB6 (DnaJ heat shock protein family (Hsp40) member B6)
- BIN1 (bridging integrator 1)
- TWNK (twinkle mtDNA helicase)
- CPT2 (carnitine palmitoyltransferase 2)
- FHL1 (four and a half LIM domains 1)
- DYSF (dysferlin)
- AFG3L2 (AFG3 like matrix AAA peptidase subunit 2)
- TTN (titin)
- CHRNE (cholinergic receptor nicotinic epsilon subunit)
- ENO3 (enolase 3)
- DYNC1H1 (dynein cytoplasmic 1 heavy chain 1)
- VCP (valosin containing protein)
- STIM1 (stromal interaction molecule 1)
- PFKM (phosphofructokinase, muscle)
- MYH7 (myosin heavy chain 7)
- RYR1 (ryanodine receptor 1)
- SARS2 (seryl-tRNA synthetase 2, mitochondrial)
- EARS2 (glutamyl-tRNA synthetase 2, mitochondrial)
- KBTBD13 (kelch repeat and BTB domain containing 13)
- NEB (nebulin)
- COLQ (collagen like tail subunit of asymmetric acetylcholinesterase)
- POLG (DNA polymerase gamma, catalytic subunit)
- CHRNA1 (cholinergic receptor nicotinic alpha 1 subunit)
- FASTKD2 (FASTK mitochondrial RNA regulator 2)
- TIA1 (TIA1 cytotoxic granule associated RNA binding protein)
- COQ2 (coenzyme Q2, polyprenyltransferase)
- TNXB (tenascin XB)
- ACTA1 (actin alpha 1, skeletal muscle)
- COX6B1 (cytochrome c oxidase subunit 6B1)
- CHAT (choline O-acetyltransferase)
- MYOT (myotilin)
- MATR3 (matrin 3)
- COX10 (cytochrome c oxidase assembly factor heme A:farnesyltransferase COX10)
- SDHAF1 (succinate dehydrogenase complex assembly factor 1)
- TPM3 (tropomyosin 3)
- COL6A1 (collagen type VI alpha 1 chain)
- LDB3 (LIM domain binding 3)
- TK2 (thymidine kinase 2)
- TACO1 (translational activator of cytochrome c oxidase I)
- PNPLA2 (patatin like domain 2, triacylglycerol lipase)
- COX14 (cytochrome c oxidase assembly factor COX14)
- TRIM32 (tripartite motif containing 32)
- TNPO3 (transportin 3)
- COX20 (cytochrome c oxidase assembly factor COX20)
- EMD (emerin)
- PET100 (PET100 cytochrome c oxidase chaperone)
- TRPV4 (transient receptor potential cation channel subfamily V member 4)
- MUSK (muscle associated receptor tyrosine kinase)
- TPM2 (tropomyosin 2)
- SIL1 (SIL1 nucleotide exchange factor)
- OPA1 (OPA1 mitochondrial dynamin like GTPase)
- GYS1 (glycogen synthase 1)
- COL6A2 (collagen type VI alpha 2 chain)
- SGCG (sarcoglycan gamma)
- FLNC (filamin C)
- MYF6 (myogenic factor 6)
- TNNT1 (troponin T1, slow skeletal type)
- CNBP (CCHC-type zinc finger nucleic acid binding protein)
- SLC25A4 (solute carrier family 25 member 4)
- CHRND (cholinergic receptor nicotinic delta subunit)
- DNM2 (dynamin 2)
- TCAP (titin-cap)
- SELENON (selenoprotein N)
- COL6A3 (collagen type VI alpha 3 chain)
- BCS1L (BCS1 ubiquinol-cytochrome c reductase complex chaperone)
- TYMP (thymidine phosphorylase)
- GNE (glucosamine (UDP-N-acetyl)-2-epimerase/N-acetylmannosamine kinase)
- CRYAB (crystallin alpha B)
- DPM3 (dolichyl-phosphate mannosyltransferase subunit 3, regulatory)
- COQ8A (coenzyme Q8A)

Link: http://compbio.charite.de/hpoweb/showterm?id=HP:0004303
